# overnutrition

Organism: Rattus norvegicus
Source: Rat Genome Database disease ontology annotations
Further genes annotated only to more specific terms: 837
Evidence codes: IEP expression pattern

A nutrition disease that is characterized by an excess of a nutritional element, such as a vitamin, mineral, carbohydrate, protein, fat, or general energy content.

Genes annotated directly (1):
- Nos3 (nitric oxide synthase 3): IEP PMID:28958692

Identifier: DOID:654
Synonyms: hypernutrition
Parent terms: is a nutrition disease
Child terms with annotated genes: obesity (838)
